Organism: Homo sapiens
Source: miEAA, HMDD precursor

microRNAs (12):
- hsa-mir-101-1
- hsa-mir-101-2
- hsa-mir-150
- hsa-mir-155
- hsa-mir-17
- hsa-mir-18a
- hsa-mir-19a
- hsa-mir-19b-1
- hsa-mir-19b-2
- hsa-mir-20a
- hsa-mir-92a-1
- hsa-mir-92a-2

microRNA set: Lymphoma, Large-Cell, Anaplastic
